Relations of Homo sapiens PRKAR2A in MSigDB transcription factor motif sets, through Pathway Commons

PRKAR2A has its expression controlled by AHR; BACH2; E4F1; HIF1A; LHX3; NF1; NRF1; VSX1; ZBTB14.